Disease: autosomal recessive Emery-Dreifuss muscular dystrophy 3
Species: Xenopus laevis
Database: Alliance of Genome Resources disease annotations
Description: An Emery-Dreifuss muscular dystrophy that has material basis in an autosomal recessive mutation of the LMNA gene on chromosome 1q22.
Identifier: DOID:0070248
Synonyms: atypical Emery-Dreifuss muscular dystrophy, autosomal recessive; EDMD3
Parent terms: is a autosomal recessive disease; is a Autosomal Emery-Dreifuss Muscular Dystrophy
Evidence codes: IEA electronic annotation

Associated genes (2):
- lmna.L (lamin A/C L homeolog): implicated via orthology, IEA based on LMNA (Hsa)
- lmna.S (lamin A/C S homeolog): implicated via orthology, IEA based on LMNA (Hsa)
